# lipopolysaccharide binding (GO:0001530)

Organism: Mus musculus
Source: miEAA, GO Annotations indirect mature

microRNAs (51):
mmu-let-7e-5p, mmu-miR-1195, mmu-miR-1199-5p, mmu-miR-124-3p, mmu-miR-141-3p, mmu-miR-142a-3p, mmu-miR-182-5p, mmu-miR-1896, mmu-miR-1943-5p, mmu-miR-1966-5p, mmu-miR-199a-5p, mmu-miR-1a-3p, mmu-miR-1b-5p, mmu-miR-200a-3p, mmu-miR-203-3p, mmu-miR-208a-5p, mmu-miR-212-3p, mmu-miR-216a-5p, mmu-miR-216b-5p, mmu-miR-26a-5p, mmu-miR-27a-3p, mmu-miR-290a-5p, mmu-miR-292a-5p, mmu-miR-3089-5p, mmu-miR-3097-5p,
mmu-miR-329-3p, mmu-miR-34a-5p, mmu-miR-362-3p, mmu-miR-409-5p, mmu-miR-425-5p, mmu-miR-466b-3p, mmu-miR-466c-3p, mmu-miR-466d-5p, mmu-miR-466f, mmu-miR-466f-3p, mmu-miR-466f-5p, mmu-miR-466h-5p, mmu-miR-466i-3p, mmu-miR-466i-5p, mmu-miR-466j, mmu-miR-466k, mmu-miR-466l-5p, mmu-miR-466m-3p, mmu-miR-466m-5p, mmu-miR-466n-5p, mmu-miR-466o-3p, mmu-miR-466p-3p, mmu-miR-466q, mmu-miR-5135, mmu-miR-669m-5p,
mmu-miR-694
